Organism: Xenopus tropicalis
Source: Alliance of Genome Resources disease annotations
Evidence codes: IEA electronic annotation

Associated genes (5):
- LOC105946701 (nuclear distribution protein nudE-like 1-A): implicated via orthology, IEA based on nudE (Dme)
- ep300 (E1A binding protein p300): implicated via orthology, IEA based on EP300 (Hsa), nej (Dme)
- crebbp (CREB binding protein): implicated via orthology, IEA based on CREBBP (Hsa), Crebbp (Mmu), nej (Dme)
- ndel1 (nudE neurodevelopment protein 1 like 1): implicated via orthology, IEA based on nudE (Dme)
- nde1 (nudE neurodevelopment protein 1): implicated via orthology, IEA based on nudE (Dme)

Disease: Rubinstein-Taybi syndrome
A syndrome characterized by short stature, moderate to sever intellectual disability, distinctive facial features and broad thumbs and first toes.
Identifier: DOID:1933
Synonyms: broad thumb-hallux syndrome; broad thumbs and great toes, characteristic facies, and impaired intellectual development; broad thumbs and great toes, characteristic facies, and mental retardation; CREBBP-RELATED CONDITION; CREBBP-RELATED DISORDER; RSTS
Parent terms: is a autosomal dominant disease; is a chromosomal deletion syndrome; is a intellectual disability; is a dysostosis; is a Multiple Abnormalities; is a Craniofacial Abnormalities
